# major mitochondrial derivative

Organism: Drosophila melanogaster
Source: FlyBase phenotype annotations (phenotypic class, or the anatomical structure affected)

Bigger mitochondrial derivative that develops from mid elongation spermatid stage onwards. It initially lies at a 90 degrees angle to a plane that splits the central pair of axoneme microtubules. This decreases gradually to 60 degrees during elongation, returning to 90 degrees during the later stages of spermatid differentiation. Late in the elongation stage, there is a deposition of a paracrystalline array of densely staining granules closely juxtaposed to the axonemal sheath.

Genes whose perturbation gives this phenotype (11):
- Cds (CDP-diacylglycerol synthase): Cds<CB-0128-3> PMID:26791243
- Chc (Clathrin heavy chain): Chc<4> PMID:9550716
- CNT1 (Concentrative nucleoside transporter 1): CNT1<FD> PMID:36105362
- Cyt-c-d (Cytochrome c distal): Cyt-c-d<bln1> PMID:14737191
- l(1)10Bh (lethal (1) 10Bh): l(1)10Bh<1>
- loopin-1 (loopin-1): loopin-1<MI06848> PMID:30802236
- ms(1)4 (male sterile (1) 4): ms(1)4<1>
- S-Lap1 (Sperm-Leucylaminopeptidase 1): S-Lap1<Δ7> PMID:30802236
- S-Lap2 (Sperm-Leucylaminopeptidase 2): S-Lap2<MI14597> PMID:30802236
- S-Lap3 (Sperm-Leucylaminopeptidase 3): S-Lap3<MB01319> PMID:30802236
- spag4 (sperm-associated antigen 4): spag4<unspecified> PMID:20647369

Identifier: FBbt:00004952
Parent terms: is a cell component; is a male-specific anatomical entity; part of Nebenkern derivative
